Organism: Homo sapiens
Source: Probes & Drugs

Targets (5):
- AMPC: biochemical pActivity 4.65
- CYP2D6 (cytochrome P450 family 2 subfamily D member 6 (gene/pseudogene)): biochemical pActivity 5.0
- CYP3A4 (cytochrome P450 family 3 subfamily A member 4): biochemical pActivity 4.8
- HIF1A (hypoxia inducible factor 1 subunit alpha): biochemical pActivity 5.4
- LEF: biochemical pActivity 4.9

Compound: DEPTROPINE
